Gene list: TRIM37
Species: Homo sapiens
Database: Enrichr library BioPlex 2017
Set type: proteins that physically interact with the named protein or belong to its complex
Resource: http://bioplex.hms.harvard.edu/

Genes (12):
BBS7, BORCS6, CDC16, NCAPH2, TPTE2, ZNF211, ZNF214, ZNF263, ZNF416, ZNF550, ZNF610, ZNF816
